Disease: visceral heterotaxy 14
Species: Xenopus tropicalis
Database: Alliance of Genome Resources disease annotations
Description: A visceral heterotaxy that has material basis in homozygous or compound heterozygous mutation in the C1ORF127 gene on chromosome 1p36.
Identifier: DOID:0061123
Synonyms: HETEROTAXY, VISCERAL, 14, AUTOSOMAL; HTX14
Parent terms: is a Visceroatrial Heterotaxy, Autosomal Recessive
Evidence codes: IEA electronic annotation

Associated genes (1):
- ciroz (ciliated left-right organizer protein containing ZP-N domains): implicated via orthology, IEA based on CIROZ (Hsa)
